Organism: Homo sapiens
Source: ChEA3 tissue library, heart
Content: genes co-expressed with the factor in samples of this tissue

Co-expressed genes (300):
SETP5, RP11-475E11.9, CTD-2006C1.13, SCRT1, SCUBE2, ARIH2OS, AD000671.6, CLDND2, ADRB2, C19orf48P, MTND5P12, RP11-478C6.1, H4C15, CTD-2554C21.1, SUMO2P17, MRPL55, RETN, RP11-93O17.2, TAF1L, CSKMT, HMGN1P14, PUS1, DBP, ABCB5, GBP1P1,
TMEM45B, CYB5D2, SEPTIN1, RBMX, SEPTIN7P9, RP11-701H24.9, PPM1N, MAGED4, RANBP1, RPS2P45, UST, AHSP, H3C10, LEKR1, SLC9B1, H2BC6, ZNF628, H2BC8, KRT20, NEK8, UBAP2, ZGPAT, IL32, CTC-454I21.3, WBP1,
H3C6, C2CD4B, DUSP15, SEMA4A, RFESD, TNFSF9, DNAJB5P1, CD69, EIF4A2, SNHG33, PMS2P7, WDR74, B9D1, NOP58, AGTR2, CEACAM7, GUCA2A, PROCA1, RP11-43P5.1, AC004980.7, MUC17, SLC26A3, REXO1L12P, ALPI, MTND2P5,
CMB9-22P13.1, C12orf57, H4C16, BLTP3A, TMIGD1, MUC2, TRIM40, CDKL1, FAM221B, TNFSF13B, RP11-468E2.6, RP5-1092L12.2, H2AC17, CA15P2, RP11-51L5.7, DNM1P28, ZSCAN23, LNP1, RP11-578F21.6, AL022578.1, CLCA1, LPXN, CICP19, IHO1, CEACAM5,
RP11-729L2.2, CCNB3, SI, PCNX2, AC104389.1, PIGR, AL358852.1, H2BC15, HES5, TRO, RPL26P30, RP13-395E19.4, MRPL37P1, RP11-178C3.8, H3C8, H2AC25, HSPE1P19, RP11-407P2.1, CATIP, AC004158.1, SFXN5, RP4-569D19.5, AQP8, BIN2P2, SDR42E2,
RP11-358L22.2, RP4-559A3.7, TTC33, TUBA5P, SLC7A9, CHST5, LINC03042, PMS2P2, SMIM11B, GPR35, CTD-2370N5.3, RP11-290P14.2, DDX39B, KB-1183D5.16, RP11-812E19.14, IGLCOR22-2, RP4-666O22.3, MRM3P1, CYP2AC1P, AC092066.6, ENSAP3, ANKRD34A, APOBEC1, OR10K2, RP11-281O15.5,
ZNF317P1, MBD3L1, BTF3P14, SAP18P2, TRAV38-1, LONRF2P2, MALRD1, ZNRF2P3, AC005077.5, NANOS2, CT47A12, DKC1, ARHGEF40, RP1-102E24.9, HES1, NLRP13, P2RY13, HNRNPABP1, RNF5P1, MISP, LDHAL6DP, HBBP1, RP11-618P17.4, SPMAP2, CNN3P1,
PABIR3, BPIFA3, RP11-440G2.2, RPL35P2, RP11-673D15.8, RP11-81M19.3, RPL5P33, CTD-2553L13.7, ABCF3, RPL26P20, RP11-1084J3.1, SNHG32, AC004006.2, RP11-108O10.8, IP6K2, CTD-3105H18.16, RP11-346C16.2, RP11-807E13.3, H4C11, RP5-837I24.5, AC004386.4, CTD-3222D19.2, HELZ2, TRAV22, CEP83,
RP11-466F5.4, C19orf73, RP1-319M7.2, AC002553.4, RP11-354K4.1, EIF4A1P9, GPR15LG, RPSAP75, BX842568.4, RP11-628J14.1, RP4-595K12.1, ETV2, H2BC7, KLF17, CCAR1, PGC, LGALS4, RP11-434H6.2, GPR21, RNF43, SMR3B, C11orf86, RP11-267M23.6, IGHV4-59, SP3P,
H2BC12L, MTHFD2P1, RP4-791C19.1, PRAC2, TAFA2, AC116050.1, MTATP6P19, RP11-154D6.2, CHUK, AC005534.6, RP11-416A17.1, RP13-88F20.1, RPS3AP33, TSPAN16, RP11-196G11.1, DNAJA1P4, RPL7P59, OR13D1, RPL7AP64, MFSD8, RP11-209A2.1, KB-1589B1.4, RP11-281J9.1, GPR85, ADGRF3,
RP11-540D14.8, MUC12, RP11-104G3.7, UBTFL11, ZNF586, TPT1P4, EIF1AX, CDHR2, RP11-211G3.2, DNAJB12, KLF2P2, CCDC90B, RP11-114H24.4, HNRNPA1P9, HSPE1P8, RP11-467H10.1, ZNF547, H2BP2, ING1, RPL21P5, H2BC21, SOX3, PMS2P1, RP11-1082L8.1, ELAVL3,
AC079922.2, RP11-493G17.4, CTD-3105H18.14, POM121L6P, SPMAP2L, DNAI7, PMS2CL, ANKRD37, KB-1592A4.16, EEF1A1P2, RPL7P9, RPL14P1, GDI2P2, GLULP5, C19orf81, MS4A10, AC073055.2, TOR2A, NDUFS7, TRIM80P, NLRP14, CCT6B, GDF9, EIF5A2P1, SLC23A1

Transcription factor: ZNF324B (zinc finger protein 324B)
